bone marrow (part 1 of 3)
Homo sapiens, Harmonizome dataset HPA Tissue Gene Expression Profiles

The soft, fatty, vascular tissue that fills most bone cavities and is the source of red blood cells and many white blood cells. (BRENDA Tissue and Enzyme Source Ontology, BTO_0000141)

Set type: tissue
Association: gene-tissue associations by differential expression of gene across tissues
Measurement: gene expression by RNA-seq

High expression (2232):
RLF, GCNT7, KRR1, SMPD4, BCLAF1, RSRC2, RIPK2, SPTA1, EAF1, FECH, KLHL15, MARK3, SLC25A39, HMBS, H1-4, SREK1, PRTN3, CTSG, JARID2, NFKBIZ, RABGEF1, USP15, DEFA1, TAPT1, FAM91A1,
AP5B1, SPTY2D1, VSTM1, CDCA4, IFRD1, MAPK1IP1L, HELZ, FAM209B, RFLNB, CBX4, YRDC, AHCTF1, MTPAP, ERMAP, PAXBP1, KLF1, ADNP2, BPI, SERPINB10, SAP30BP, EBLN2, NUP98, BRD2, ANKLE1, UBE2D3,
CCDC59, NUFIP2, FBXO33, GPATCH2L, JMJD6, CLK3, ELANE, PRSS57, WDR74, SMNDC1, HEMGN, AGO2, PRAM1, PIP4P1, ZXDC, FAM53C, BLVRB, IRF2BP2, RHAG, BIN3, TKT, OSER1, AZU1, ZNF408, UROD,
ZNF394, BRAP, AMPD2, TET2, SUCO, MAFG, CACUL1, FEM1C, PPP4R2, RNASE3, RNASE2, KANSL2, RBM33, RBM39, CARD19, WHAMM, MAP2K3, ZC3H15, RNF139, NEMF, CHD1, MPO, RRP12, RHD, HBD,
HIPK1, EIF1, GTPBP1, KLHL28, CSNK1D, ZNF451, TRA2B, DNTTIP2, HAUS2, HAUS3, LINC01619, RBM7, ALYREF, KDM6A, GYPA, CLEC11A, CDKN2D, ZNF800, NME8, EPB42, ATG14, EPC1, RNF168, ZBTB43, HYAL3,
LYST, CAMP, H1-10, BNIP1, BNIP2, RFESD, C18ORF21, NR1H2, ZCCHC8, RBM15, RBBP6, SRSF3, PIGA, ATG2A, DNAJC2, C16orf95, DDX49, RAB44, NARF, MIER1, RC3H1, STAM, ZBTB11, ZBTB17, INO80D,
MFSD2B, DEDD2, ING3, SNIP1, MTMR3, GPN2, YJU2, ARID4A, IVNS1ABP, CCNT1, SLC9A8, TMEM183A, ANKRD28, PGLYRP1, YTHDF3, PPM1A, ABCB10, ZNF687, FAM133B, MS4A3, GATA1, FASTKD5, TYW5, AP1G1, MED26,
USP42, CCNL1, CEACAM8, CWC25, SHQ1, MTF1, RHCE, UBN1, PHIP, YPEL5, USP3, FZR1, DEFA1B, RIOK3, VTI1A, RANBP10, RNF24, ESS2, ARMC8, C3orf38, DNTT, SLC75A1, H2AC20, ALAS2, LRRC57,
CHD2, TRIM13, OTUD1, CDADC1, SDE2, GPATCH3, EP300, PADI4, CST7, TNRC6B, FAM209A, FHIP2A, TFDP1, CLK1, CEP152, NCAPH2, H1-0, NGDN, TSPAN17, ATXN1, ATP6V0B, TRAF6, PPP1R15B, SRSF10, CCNK,
MKRN1, ITPRIP, COPS3, GYPE, SLC25A37, MMP8, SLC15A4, FUT4, CSGALNACT2, ANKRD13D, ARMC5, CEP76, MIIP, SFPQ, ABCA13, ATG16L1, DEFA3, PITX1-AS1, RBM18, MED13, TMCC2, CUL5, ELL, EPX, BCL7B,
NAA80, KDM3A, SLU7, FCAR, H3-5, RBM34, RNF138, ROCK1, CBLL1, SERTAD2, HMGB2, NFKBID, ARIH1, PDZD8, PELI1, TMPPE, SLTM, GCA, ANKRD61, VCPIP1, DNAJC9, CIRSR, HNRNPK, CHD9, PPP1R15A,
VCF1, NFE2, TFIP11, H3-3B, ZC3HAV1, DHX15, ZNF492, H2AC12, PET100, BRPF1, SLFN14, RETN, MAD2L2, MED13L, RFWD3, POU2F1, GGNBP2, KMT2D, MAN2A2, GPCPD1, JMJD1C, DDX41, C1orf52, AP3S1, LRRC37B,
GFI1B, ZBTB34, UBAP1, TENT4B, SPNS3, EIF2AK2, FAM151B, HCFC1, CREBRF, YIF1B, RGL4, SUPT6H, C19orf38, TAL1, ITGAM, WTAP, DYRK1A, DEFA4, OSBP2, THUMPD2, KEL, NINJ1, CCL3, TMEM170B, HSPA14,
H2BC13, CENPC, PTPRE, WDFY1, VPS18, MAPK14, REM2, PP2D1, YTHDC1, M1AP, SUPV3L1, MXD3, NOCT, MPHOSPH9, MDM4, FRG1, ZNF850, IST1, OSM, DDX39A, PATL1, CHD7, SLC26A8, IL17RA, NLRP3,
PYROXD1, SLC25A21, DENND3, S100A12, AKAP8L, TENT2, FBXO5, SF1, ZC3H18, ADISSP, CXCL8, ATOSB, FBXO7, AKIRIN2, CCL4L2, NUP54, RLIM, ZDHHC18, IKZF5, ZNF805, C9orf78, PLAUR, SNRPA1, PRMT2IP, PDE4D,
TRIM10, EIF5, NDUFAF5, HIF1A, PPBP, GNA13, IER5, AHSP, MAP1LC3B, HBB, MED30, SNX18, NIPBL, HROB, IRAK3, SLC71A1, RNPS1, UPP1, BUD31, CCNT2, STX11, NFKBIA, RNASEH2C, VCPKMT, RELT,
EIF4A3, PPP4R3A, SLC22A16, FAM76B, H1-3, TFRC, KIF22, RIT1, E2F4, YY1AP1, IRAK1, JOSD1, HBA1, PLK3, U2SURP, RINT1, HBA2, SRSF7, TLE3, CHTF18, ZNF746, OTULIN, PSMD9, ELF2, DHRS13,
FANCB, BLTP3A, CDT1, SUPT4H1, ZFAND2A, CCL3L1, ZNF326, CCL3L3, ARMH1, ZNF317, EIF2AK1, RNF40, NXF1, SPATC1, RICTOR, CLEC5A, RBM14-RBM4, USP24, CKAP2, RNMT, FAM178B, POLE3, PRRT4, SRGN, IGLL1,
PRRC2A, MACROH2A1, CDK12, ITGA2B, UTP15, GLRX5, PLAA, DCP1A, VRK1, DHX9, DUS3L, EHD1, ILF3, TOR2A, LCOR, JUND, DCP2, ASB6, PHC3, ATF4, TSPAN32, GRK2, CEP95, AMPD3, HLX,
ZNF724, ADGRG3, PF4, CEBPE, ABHD16A, SLC4A1, TRIM11, RHOG, RREB1, TNF, CDK11A, COG3, LTF, H3C4, DDX28, SNW1, ABHD13, ULK1, EIF3B, NXT1, HNRNPL, CCL4L1, PGBD3, MNT, E2F1,
AGTPBP1, TBC1D15, FOXN2, UIMC1, RNF10, ATXN1L, CCDC9, ZNF367, YOD1, PSMC6, UBE2S, MAP3K8, PTBP1, RBM25, BAZ1A, TNFAIP3, KBTBD2, RABGGTB, RCOR1, TSPO2, OGA, SLC2A3, SRRT, SRSF2, MAZ,
MAD2L1BP, ZHX1-C8orf76, ZNF586, GLA, RSBN1, PSME4, RPL21, GMEB2, RAF1, RFX8, FMNL1, IRGQ, RAB32, ANKRD18A, NKG7, BRCA2, ZNF668, CHD8, EXOSC9, EDC4, HELB, PRC1, CPOX, WIPI2, RELA,
CLEC4D, GPR141, TGFBRAP1, KAT7, FOLR3, UBALD2, IL40, U2AF1, HNRNPH3, DBF4, PIGQ, ZC3H12A, AGO3, NCBP3, FOXD4L1, TTC32, CYLD, IL18RAP, ATAD5, RPIA, DENND4A, H3-3A, TAMALIN, PRDM2, GTF2B,
PLBD1, ZC3H3, HYPK, BST1, C4orf46, LST1, MAP1LC3B2, TESMIN, ATXN2L, PIM3, BSDC1, NRROS, BACH1, TCP1, B4GALT5, HMGN2, EMC8, UHRF2, DUSP12, TOPBP1, ATP8B4, ILKAP, ICAM3, SIVA1, FBRS,
HNRNPH1, AKAP8, FCN1, CDK5RAP2, DOT1L, MASTL, RBM8A, ETF1, HK3, NSUN5, ZGRF1, SLC22A15, PKMYT1, TTF2, WBP11, SUPT5H, IL31RA, TRA2A, CFAP144P1, RNF19B, PLAGL2, CENPO, POLR2A, TEC, OSGIN2,
H1-2, GVQW1, KLF13, PCGF5, FGFBP2, ANKRD10, CLEC12A, PSMD12, PLK4, CENPN, GALNS, BTG1, DHX37, RLIG1, ZBTB1, RIOK1, ANKRD36, CCNH, CORO7, CEP78, PTAR1, OTOF, RBM22, HDGF, WRAP73,
PIWIL4, HUS1, STXBP2, HNRNPU, POLE2, NTNG2, TUBB1, ADD2, RP2, TALDO1, KNTC1, PRPF40A, DNMT1, IFT20, TBPL1, PPP1R2, TSPO, BID, MAPRE1, TENT5A, PROK2, HCST, NECAP1, PHF12, SLF1,
SUGP2, ST6GALNAC4, POLE, PIP4P2, IRS2, C12orf71, CD83, EIF4A1, BCL2A1, EIF1AD, UROS, RASGRP4, KDM7A, MCM2, MIS18BP1, CLP1, POM121, DUSP2, GNLY, QTGAL, CXXC1, USP36, ADIPOR1, BRD7, TP53BP2,
H2AZ2, ATXN7, IL1B, GPR84, CARD9, CCNDBP1, AMMECR1, DAZAP2, CCNE2, PSPC1, SENP5, MIR646HG, CCNJ, LILRA2, RMC1, PIK3R5, WDR48, DDX5, SPAG5, CENPU, CTSW, ZMYM5, RO60, PLEK, ADAM8,
SCAF4, C11orf21, CHAF1A, CSF3R, BRMS1, IGF2BP2-AS1, HNRNPM, MAP3K2, ARRB2, AUP1, FAM117A, CDC42, RSL24D1, GZF1, NSD2, RB1CC1, RNASEK-C17orf49, MNDA, GRK6, LIN7A, TRIB1, CR1L, RECQL4, SRSF5, ECD,
DHX8, APOBEC3A, REL, SPTLC2, XAB2, TSSC4, MIDN, PAGE2B, DPPA4, KTI12, ATAD2, CEACAM3, B3GNT2, UBXN7, AGTRAP, SUV39H1, GTPBP4, KDM2A, ZFP91, ATP8B3, AUNIP, TAGAP, EIF4H, HGS, NOP58,
SERTAD1, PHTF1, OTULINL, SNRPB, MPP1, SMCHD1, RAD51AP1, HJURP, PCNA, R3HDM4, SFT2D2, KLF7, SESN2, CREBBP, SETD1A, CNOT8, BRAF, PMAIP1, RAB5IF, NADK, THOC1, RILPL2, PHOSPHO1, RASSF1, NUP50,
AMIGO3, SYCE2, CCL7, SART1, EREG, APAF1, CASP8, ORC1, UBR1, CABIN1, TRIM25, SLC12A6, ZPR1, ASTL, MRPL9, MXD1, PTGER4, POLD1, YEATS4, SLC36A4, FGR, PRPF18, GUSB, ATAD3A, RIN3,
SLC25A36, SPC24, NUDT1, DDX3Y, SRSF11, EAPP, RBM38, SHKBP1, EPOR, EPG5, MSH5, TOPORS, SMCR8, NUP155, TLE4, EXOC8, MCL1, ISY1, ARAF, ZNF281, H4C11, RNF166, DTL, SRSF4, NFYA,
DAGLB, PIGH, MED10, CNOT1, NFIL3, DDX11, CEACAM4, ALOX5AP, DENND1A, MED23, GYPC, FAM106A, EMB, SMN1, RFC5, CDA, MBOAT2, SRSF6, SLC7A5, NAA16, PTGS2, WRN, CCL4, KDM5A, DHX34,
TAF9, KMT2E, HNRNPLL, DDX3X, ANAPC15, SMC4, MMP25, PRRC2C, OAZ1, MRTFA, PRIM1, UNC13D, ZNF256, PTMA, SCLT1, TGFB1, GFI1, RAE1, ZNF207, HDIP1, RBL1, TADA2B, KCNH2, SNRNP200, VPS8,
STK17B, TRMT6, NT5M, PPP2CA, SUMO3, MMP9, VPS11, NFAM1, TEDC2, DENND5A, MCPH1, NLRP12, TRABD, RGPD5, ARRDC3, DHX38, CSRNP1, SPI1, C2CD3, ICAM4, VIRMA, TPP2, DMXL2, PIK3CG, EIF4E,
ANKRD36C, HUS1B, ALOX5, ARHGAP11B, IKZF1, SAT1, BEST1, UBC, RANBP6, OTUD4, H3C10, USP47, PSTK, PP13439, CDC40, H2AC14, WDR26, OASL, PCBP2, SBNO1, PSTPIP2, IBA57, E2F2, BAG4, SMIM1,
NKTR, IFIT2, USPL1, KIR2DL1, CDCA5, UGCG, CDKN2AIP, ANXA3, PRKAA1, HYCC2, G0S2, PTX4, LSG1, TSN, CFLAR, TRIM58, LIG1, MCM4, GON4L, CHIT1, TMEM14EP, NFKB1, GDAP2, OR2W3, CDK6,
PLEKHM1, NOP2, HELZ2, TYMS, TRPM2, RUNX1, ADORA2A, FUS, LRP5L, MED6, H2AZ1, MYO1F, HECTD4, NCF4, H3C7, NFKBIB, NDEL1, ADPGK, CLC, ROGDI, TOR1AIP2, CDC25A, USP4, NOM1, TOM1,
OCLM, ANKHD1, CWC15, COPE, MMS22L, GUK1, H2BC8, MSL2, MAPKAPK2, CKAP2L, CHMP4B, ZNF592, TET3, ZNF878, PLEKHM2, H4C3, POLR1F, FEM1B, PSTPIP1, LYL1, EPB41, TUBG1, ANKRD18B, ARF6, MCM7,
PSMC3IP, SETD2, CPSF6, ZNF669, N4BP1, EXO1, GP6, LTV1, FANCD2, CFAP119, RELB, SHCBP1, SCO2, H2AC13, KRT86, PA2G4, CRNKL1, RCE1, SPATA31G1, MCM5, TAFAZZIN, FAM229A, RANBP2, TONSL, XKR8,
CCNE1, PROSER1, HRH2, TMEM91, SPN, OSCAR, CLINT1, ASCC2, NUP214, NCF1, PGS1, TREM1, MGAT4A, BCAS2, NOL9, TACC3, ALPK1, ATP23, NCAPG2, TOP3A, TFDP2, CENPH, CRCP, SYNE3, TYK2,
DUT, MROH6, PRP4K, ZBTB49, STK10, KLHL11, MID1IP1, QRICH1, BARD1, SLC39A3, SLC2A14, MCEMP1, KAT6A, VNN3P, SIGLEC5, CENPF, ARID3B, UFD1, H2AC19, ELF1, MACO1, THEMIS2, ZNF738, ASAP1, H2AC18,
ZNF335, LINC01465, ANTXRL, MEF2D, IRAK2, BAP1, GADD45B, UTP23, REST, FERMT3, DKC1, PSMD7, NOD2, DTYMK, CEP170, ARHGAP19-SLIT1, USP37, HACD4, MAGOH, TCERG1, H2BC17, SF3B5, PNPLA8, USP39, ABT1,
EZH2, SHOC2, DERL2, CLEC7A, DNAH10, NT5DC3, NUSAP1, SLC67A2, PHF20L1, SAMSN1, MEMO1, GAR1, STX10, CLEC12B, CKS1B, DDX21, PNP, LILRA5, MOB1B, CENPL, SMC3, EMP3, RTF2, CD300E, S100A9,
H2BC9, ASB7, KCNJ14, MBD1, VAMP1, IFI44, STRIP1, SNCA, DOK3, CRKL, ELMO2, SSH2, GNA15, PIM1, SLC9D1, NAMPT, SIRPB1, ABHD5, TLR2, PCLAF, G6PD, HNRNPA1, TRAIP, DENND10, TBC1D23,
DDX60L, CCDC88B, FBXO28, ITGB2, S100A8, BLTP3B, MED15, TRAPPC10, AGFG1, PTGER2, APOBEC3B, ZNF292, PGD, CNTF, SOD2, BOD1L1, APRG1, MAPK7, SPTB, BUB1B, CWF19L1, USP38, CCDC125, RIPOR3, EWSR1,
DNM1L, SPIN4, ATG3, TROAP, NADSYN1, ARRDC2, H2AC8, MPIG6B, TOP1MT, MTFR2, CARS2, GMPS, TBCC, TENT5C, TMEM170A, ORC6, ABCF1, GYG1, TBC1D22B, EME1, DCTN4, H2AC7, PER1, OR2T8, IFNG,
HMGB1, RNASEH2B, FBXW2, ATP2B1, CMPK2, IER2, CA1, AP2S1, H3C1, SKA3, IDI1, YY1, USP16, OR2B11, MKI67, TIMM29, TYROBP, H2BC11, ARHGAP4, IFIH1, RC3H2, KLF10, KIF21B, KIR3DL1, ZNF26,
CXCR4, SERPINB1, ZNF655, SNRK, CHIC2, ELF4, RNF182, CLEC2B, PIKFYVE, ARK2N, FKBP8, FRAT1, B9D2, CLTCL1, NASP, ACSL6, MIGA2, VPS13B, MLC1, AXIN1, TMEM167B, ZNF460, RNF113A, ARID5A, DDIT3,
SLC22A4, PNRC1, NOL11, ZUP1, CCDC93, LPCAT2, ARL8A, HSPA5, FBXO9, CLEC4E, PRG2, UBR4, RNF123, MYL4, ABCF3, HBG2, HBG1, RIF1, TFR2, RAP1GAP2, SSB, EIF1B, RPL9, EOLA2, PSMD6,
PSMA1, ANP32B, KIF18A, H2AC17, TNFRSF10C, SREK1IP1, ARG1, ZNF350, LRWD1, CASP2, CCDC150, LOXHD1, PFKFB3, CCDC186, SF3A1, BLOC1S2, XCL2, SCAF11, CD33, BZW1, CGAS, COMMD5, RELL1, RPL17, MTX1,
KLF6, MEX3C, ARHGAP33, KCNAB2, PPTC7, RPL22L1, YTHDF2, GLT1D1, PLPPR3, PRPF3, KIR3DL2, ZNF8, DCAF15, RNF149, CNPY3, PRR14, CFP, GIT2, PHF5A, ORM1, ABCA7, PPOX, MPL, DMTN, DNAJB6,
RBM44, C10orf55, H4C12, SFTPD, IER3, DUSP10, UNC119, NBEAL2, H2BC6, PLEKHF2, NRAS, RAG2, PCNT, TEX14, STIL, ZCCHC2, ARHGAP15, SVIP, UBAC1, NCF2, OXSR1, CD69, S100A4, GMFG, SMN2,
LILRA3, TUBB4B, LPO, LY6G5B, RRM2, TENT4A, RBM3, ARHGDIB, C1D, CENPE, KIF2C, SYNJ1, EDEM1, COMMD9, GOLGA8O, ZNF92, MYO9B, REC8, KIF23, SYF2, HP, ARHGAP19, SKA1, PEAK3, BAZ2A,
GOLGA8S, JUNB, FBXL12, PRMT9, NMD3, GPR52, GZMB, HAUS4, LCP2, MSRA, RBM17, CATSPER1, CCDC144A, SHISA7, EFHD2, KLRF1, JDP2, SH2B3, INTS1, GUCD1, ZNF319, RGCC, TBX21, FBXL5, H2BC4,
MRPL55, H3C15, SLC5A10, ERMN, PRDX2, MCM10, YPEL4, KCNE5, INPP5K, CHRFAM7A, PDIK1L, RAD21, TANGO2, ID2, PHKG2, PSMG3, ETV6, CHUK, PTX3, GFOD1, SAPCD1, C1QTNF4, RGS19, YWHAH-AS1, ZNF142,
ENPP4, GOLGA8Q, SP100, SMG1, C3orf62, BCL2L1, LRCH4, BLTP1, CLEC1B, PITHD1, ATG4D, SF3B6, TIAL1, DDX6, RCVRN, KMT2C, DPEP3, CDC14A, ESCO1, NUP153, SLC25A28, ATG13, CLASRP, TRIM28, WDR90,
CLSPN, TADA1, NCAPD3, LPAR2, S1PR5, CLK4, NAMPTP1, UBE2D1, SPRTN, PSMC2, C5orf58, POLQ, YPEL2, C5AR1, PLB1, KIR3DX1, PPIP5K2, NPIPB3, ZNF121, SUZ12, CCND3, GET4, HPS1, ARIH2, EAF2,
HTRA4, UGT3A2, LLPH, RNF19A, SAR1A, NUF2, CDC45, MAD2L1, GTSE1, TMEM14B, TXNDC11, HELLS, TCEANC, FES, MAX, RGS18, GABPB1, NAA38, SMG5, HMGXB4, EPC2, SEC14L4, CNIH4, MYO1G, POC1B-GALNT4,
BNIP3L, PF4V1, KPNA2, INCENP, C19orf84, CEP192, MYBL2, KIF15, RAG1, PARP8, RNF103, SNRPC, BIN2, COPS2, ARHGAP26, PTPN22, PLEKHM3, SLC3A2, CCT2, CKS2, SAP18, GMEB1, TK1, MYB, ING1,
FAU, PRSS21, KMT5A, PRPF8, GOLGA8R, GOLGA8H, PROKR2, HBS1L, SNRPE, E2F3, PDE4B, ATG16L2, TREML1, NR4A2, PYGL, SPINK2, PSMD2, FFAR2, STX16-NPEPL1, DNAH1, ARHGDIA, GGA3, CD58, ADGRE5, ABTB1,
PPP6C, CCDC14, NUCB2, PTPN7, FSCN3, NUP210, HMGN1, TTF1, SNRPF, CD244, CPSF4, LGALS12, RUNX3, GOLGA8IP, TREML4, PLSCR1, RBM27, GALR2, CMTM2, ZNF211, RASGEF1B, H3C14, ERO1A, GNL2, E2F7,
POLB, ZNF551, CCDC18, NEU3, AFF2, CD300LB, BPGM, LAPTM5, UBQLN1, RPL36A, ZBED4, ARPC5L, GAB2, CYRIB, CXorf65, KLHL18, RFX2, DGKZ, RANBP9, ANK1, WDR62, HIC2, GPI, KIF20B, KMT5C,
C2orf69, ZNF410, H3C13, EMC3, PTBP2, P2RX1, TUBGCP3, ARID3A, MRM3, KBTBD4, H2AX, SLC6A6, USP1, PLCB2, FOXO3, ARPC4-TTLL3, C21orf58, CYBA, CRTC2, USP32, ATP11A, C9orf43, PARVG, STRN4, GRK1,
GOLGA8K, SPEN, VSIR, DNAJA4, NPIPB4, PTP4A2, FANCA, PPIF, GZMM, MTMR14, ZFP91-CNTF, TSC22D2, ZNF639, FXN, SLC38A5, KLF3, AMD1, USP7, RASSF5, WAC, ANKRD49, TTK, GZMH, CHST11, LTB4R,
CKAP4, HNRNPD, C19orf48P, NBN, SH2D4B, CLDN9, SLBP, NINJ2, B3GNT5, PTAFR, ATF7IP2, SBNO2, DNMT3B, ARPC3, SOS2, MICB, SUN2, SFSWAP, SRPK1, PHF19, GOLGA8J, BRD1, MAP2K7, KIR2DL3, LAIR1,
DMXL1, NPIPB5, LILRB2, GRN, FPR1, RALY, BCL2L11, INO80, GPR27, ODC1, PARPBP, SH2D1B, ANLN, SUSD6, SMOX, TMEM71, PPP6R1, PTH2R, FMC1-LUC7L2, SLC20A1, ARHGAP45, ZBTB21, ZFAND5, WDR43, CORO1A,
TPM3, HCAR3, SOFU1, CPNE2, ASMT, KIF14, CHEK1, DMC1, SAP130, SLC11A1, TCIRG1, CENPW, HLA-C, CDCA7L, RGPD6, AREL1, NTSR1, TRAPPC5, C16orf54, GPR65, CYP4F3, H4C5, BCL3, ING5, ADAMTSL4-AS1,
FBXL3, NRIP3, LACTB, NDUFV2, PLCXD1, UBB, TMEM217, KIFC1, HAUS8, IMP4, DHX36, SLC2A1, FBXW7, RPS9, FBXO43, C1orf35, DDX27, PIK3CD, DRICH1, SMC1B, LCN2, CAT, MTRF1L, FOXK1, MAPK8IP3,
HAUS6, HHEX, SVBP, CHAF1B, CCNB2, ARHGAP9, MCTP1, HNRNPC, RCL1, TRAK2, ERP29, KDM4C, FANCI, ANKRD33B, MUC19, NR6A1, PCBP1, RPL27, INTS12, TMEM11, RFC4, HASPIN, PSMC1, LSM14A, KDM1B,
ZNF487, CRISP2, RNF125, SAAL1, STXBP5, BIRC5, MTF2, ZEB2, IQGAP3, ZNF787, GADD45A, CRBN, MED12L, RASGRP2, MS4A4E, AIF1, LTA4H, POM121C, LAMTOR5, STAT5A, ZFPL1, PTK2B, FLVCR1, RPH3A, CHD1L,
ATPAF2, ANXA1, STX1A, LSM7, MTRR, PNN, SYNGR1, CD300LF, C6orf163, USP20, IMPDH1, RNF6, RGPD8, TLR1, CMTM5, QPCT, MIF4GD, GOLGA8N, UBXN11, ZNF587B, REXO1, DBR1, CNTNAP3, KIF4B, CDKN3,
XRCC2, ZBTB37, RUVBL2, SLC66A2, TPX2, CDC6, PXT1, LMNB1, PABPN1L, RFPL2, RIOK2, RAP2B, PTTG1, ZNF726, MLNR, IQSEC1, CIMAP1A, PAQR9, AZIN1, DDX47, FOSL2, BACH2, RAB8B, NUP58, S100P,
PIK3CD-AS1, FURIN, RBM48, LAGE3, GAD1, CTU2, ZNF18, MATK, CHTOP, ARFGEF1, MASP2, FXR1, GPSM3, NGLY1, RAPGEF2, RNF44, RNASEH2A, CNTRL, HAL, DDX55, PRF1, ING2, PRR11, PRB3, FRAT2,
NPIPB11, ISG15, GRINA, HMGB3, TBK1, OTUD7A, STX3, CDCA8, VAV1, SEC16A, ERFE, CEP85, USF1, ZNF622, NDST2, LRRC25, RPA4, NFKBIE, RPL27A, DPM2, PPP2R3C, PAQR6, MORC3, DLGAP5, P2RY2,
CDK1, POC1A, KIF20A, DCLRE1B, CEACAM21, CIT, NAF1, ROPN1L, F8A1, FANCG, ITIH4, TIMELESS, BACC1, TMPO, MAPKAPK3, SH3BP2, KCNK7, MACIR, RPF1, CSNK1A1, CDC7, TRIM59, SLC15A3, AP2A1, TCN1,
POU5F2, TASL, CIP2A, EFTUD2, SGO2, ORM2, SELENOK, TMEM131L, KAT2B, RPL37, GOLGA8T, MTHFD2L, CALR, CD247, TAF5L, GJB6, SIRPD, EP400P1, MEFV, PMFBP1, ARL4A, PHACTR1, TRIR, MYLIP, STK4,
FEN1, CTRL, TAF11, PPIH, FCRL6, LATS1, PRB2, ZSCAN25, PNPLA1, DCTN3, NCAPH, FIRRM, RAD23A, KIF18B, S1PR4, CCDC22, PMF1, ARRDC1, YTHDF1, NATD1, TICRR, FXYD5, ERI1, ULK4, H2BC7,
TESC, MYSM1, DCAF16, FTH1, TOE1, GPR183, NCAPG, MND1, DHFR, NMI, PKLR, MRPL44, CYB5R4, SLC28A3, RAC2, MECP2, ICOS, NOP56, GRM2, ZRSR2, ARRDC5, CORO7-PAM16, PFKFB4, CITED2, LCP1,
FUT7, DIAPH1, LOC399716, OIP5, AKAP17A, AREG, BBC3, SASH3, NLRC5, ARID4B, IRF1, DOCK2, ACRBP, SPATA2, CEP295, RAD54L, AKIRIN1, CCDC174, DUSP6, LYG2, ANKRD20A4P, DGKD, CRISP3, DEF6, FGD3,
KIF11, GAPDH, MRPL54, CHST2, ZBTB10, ZDHHC7, ALAS1, TMC6, TOR1AIP1, MYD88, PRPF38A, USB1, KBTBD8, TKTL2, RAP2C, RNF169, NLRC4, LILRB3, RPS17, TAFA2, TP53INP2, TRERF1, GMIP, ZNRD2, DR1,
EIF2AK3, FGFR1OP2, PPP4R1L, LINC02870, LBR, IL10RA, HPS4, MTMR6, PSMA7, EXOSC10, APOBR, SUB1, PPEF1, APOM, KIF4A, NIN, USF3, ERCC6L, CUL4A, MTHFR, NCR1, NFKB2, FAM124B, H2AC11, CFAP45,
SUMO4, DDA1, LIPN, KLRD1, PTPN2, RHOH, ATAD3B, MRPL22, TSPOAP1, LAT2, TSSK3, ASPM, SALL4, EIF5A, SASS6, MCM8, TNFSF9, MINPP1, MYO18A, ZNF548, STK17A, ANXA2R, GID8, CDK16, STIMATE,
UBE2J1, TNK2, LINC02915, WDR76, CDK2, ZNF695, HSPA9, ZFC3H1, ARAP1, DIAPH2, FLT3, ZWINT, HPRT1, UBE2I, NDOR1, LYZ, PLD4, BEND2, TIPIN, NONO, RFC1, RPS13, CCNA2, LOXL3, COQ10B,
KDM6B, STK26, ANP32E, RPS14, WDFY2, ACIN1, CEP350, POLR2D, C9orf72, TCF3, ARHGAP11A, MZT1, H4C1, MKNK2, MAN2B1, MICAL1, GINS2, H2BC15, SGO1, PLP2, ZFP92, OTUD5, MTDH, OTOA, TRMO,
IL1RN, CDK5RAP1, RRN3, TOMM40L, SIGLEC14, AP4B1, UBE2T, SLA2, FRYL, EIF1AY, PIF1, RPS3A, SLCO4C1, MBNL1, BRIX1, UBE2F-SCLY, MLKL, TATDN2, DDX20, NRGN, TLK2, HESX1, NUP93, CHFR, PIAS1,
RAB37, XRCC3, LGALS8, ZNF273, APMAP, RFPL3S, REEP4, RACGAP1, PPP4C, CENATAC, BCR, MZT2B, SLC43A1, EEF1E1, TBC1D10C, FOXM1, CAPZA1, CALM1, RASGEF1A, UXT, TEPSIN, ANKRD34B, CDK17, CEP63, N4BP2L1,
WAS, ZNF700, SCML2, SLA, CENPM, SLC2A5, TNFSF8

Low expression (5182):
ITGA8, UFSP2, CHST3, CADPS2, ZNF112, TMEM200B, ERGIC2, C19orf12, PTPN14, FOXS1, LPAR1, DAG1, ZNF302, HSFX2, TTC23, SORBS3, SORBS2, FBXO17, UNC5B, EPB41L1, RNF170, PACRG, TM4SF18, ASTN2, CDC42EP1,
CDC42EP5, ADCY5, MEIS3, MEIS2, GLT8D2, MRGPRF, HES1, SPATA18, HFE, FAM149A, ADGRL4, ADGRL2, ADGRL3, IGIP, NOTCH3, DHRS12, MARK1, GPC3, GPC4, FLRT2, RGS4, RGS5, MLYCD, NLGN4X, TRABD2B,
PDPN, CPXM2, FERMT2, PRPH2, CHCHD4, NTN4, GSTA4, RNF207, PPIC, PTHLH, RWDD2B, MXRA5, CFAP69, VSTM4, ITGA11, LRP6, ANTXR1, TEAD2, TEAD1, PTPN21, UTS2B, TBX2, AARS1, HSFX1, KIAA1217,
COL6A1, SNCG, PDZRN3, PCBP4, MTUS1, HRCT1, SOD3, VWA1, ISLR, SORCS1, THNSL1, SYNPO, ATRNL1, LMOD1, NUPR1, PCDHGA1, PCDHGA4, PREB, EMP2, FIBIN, SNX33, PARD3, UTP14C, NAXD, CHM,
LARGE1, TMEM203, TMEM204, TLL1, RARB, AMOTL2, DNAJC16, NOX4, TBC1D16, OTUD7B, LAPTM4B, BTNL9, ZNF248, COL21A1, KCNS3, SLCO2A1, S100A13, S100A16, CACNA2D1, GSTT2B, DKK3, PLA2R1, AMIGO1, HIF3A, RAB40B,
PAMR1, SMAD9, IGFBP5, ZNF2, DMD, ASAP3, SRRM3, ARHGAP29, ARHGAP28, GNA14, GNA11, CCL21, LRRC4B, PALMD, GULP1, PCDHGB7, PCDHGB4, ZNF366, FOXP2, EDNRA, PREPL, CABP1, APBA1, MAGEF1, KLHL27,
CCDC3, CAV2, TMEM150A, TMEM150C, ELN, HSPB8, CSPG4, TMEM186, TMEM54, PDGFRA, EPB41L4A-AS2, USHBP1, FZD4, USO1, RGN, ADIRF, RASL12, TIMP3, SLC7A2, ADGRF5, BOD1, GHR, STARD13, PUS3, NPAS3,
PURA, FGF12, FGF14, SMIM30, COL5A2, COL5A3, ASAH2, GALNT16, GALNT15, GALNT18, KIRREL1, REEP1, PDGFB, PRIMA1, RRAS2, NCKAP1, LRIG3, SLCO1C1, TTC33, UBTD2, ASAH2B, PPP1R3C, COL12A1, HUNK, TNS2,
ANGPTL2, ANGPTL1, IL33, PARD3B, RARRES2, EFEMP1, EI24, LMCD1, SPIN3, PSEN2, DKK2, SLC25A23, PLS3, SLIT3, SLIT2, ISLR2, MOSMO, MMRN2, ADAMTS12, CALHM5, GPRC5B, FAT4, RHOJ, RHOD, NR2F2,
CTTN, HRC, DZIP1, RBFOX2, PCDHGA11, SGCD, SGCB, TXNDC15, EMC2, ANK2, RAMP3, RAMP2, ANKRD46, ANKRD40, ZNF30, STEAP2, RXRG, ABCA6, IBTK, ITIH5, EFS, GSTT2, MAP2K4, REM1, SPR,
THSD4, CLEC14A, MYO1B, BMP4, RASSF9, CAP2, NOVA2, CAMSAP2, BHMT2, B3GNT1, PTK2, FBLIM1, C1S, C1R, ABI3BP, LARP6, COL15A1, TMEM129, GNG12, PCGF2, STC2, TRIM47, NES, CBY1, CRIP2
